PMC7521521 F1
Homo sapiens, Enrichr library PFOCR Pathways 2023

Study: PMC7521521
Set type: genes read from a pathway figure of a published paper
Resource: https://pfocr.wikipathways.org/

Genes (12):
CUL1, DDB1, CUL5, CUL3, CUL7, CUL4B, SKP1, RBX1, RBX1-PS, CUL4A, CUL2, FBXW8
